microRNA set: NONHSAG024741
Species: Homo sapiens
Database: miEAA, NPInter precursor

microRNAs (1):
- hsa-mir-196a-2
